# odorant binding

Organism: Bos taurus
Source: Gene Ontology annotations
Aspect: molecular function
Evidence codes: IBA biological aspect of ancestor; IEA electronic annotation

Binding to an odorant, any substance capable of stimulating the sense of smell.

Genes annotated directly (2):
- OR2C1 (olfactory receptor family 2 subfamily C member 1): enables, IEA
- OR4E2 (olfactory receptor family 4 subfamily E member 2): enables, IBA; IEA

Genes annotated directly: enables, IBA (26):
- A0A3Q1LGU7
- A0A3Q1NJC3
- BDA20 (major allergen BDA20)
- LOC100300091 (allergen Bos d 2)
- LOC104969973 (odorant-binding protein-like)
- LOC513329 (major allergen Equ c 1)
- LOC783399 (major allergen Equ c 1-like)
- OBP (odorant-binding protein)
- OR10AA1 (olfactory receptor family 10 subfamily AA member 1)
- OR10AA1C (olfactory receptor family 10 subfamily AA member 1C)
- OR10J1 (olfactory receptor family 10 subfamily J member 1)
- OR10J2 (olfactory receptor family 10 subfamily J member 2)
- OR10J3 (olfactory receptor family 10 subfamily J member 3)
- OR10K1 (olfactory receptor family 10 subfamily K member 1)
- OR10K1B (olfactory receptor family 10 subfamily K member 1B)
- OR10K1C (olfactory receptor family 10 subfamily K member 1C)
- OR10K2 (olfactory receptor family 10 subfamily K member 2)
- OR10R2 (olfactory receptor family 10 subfamily R member 2)
- OR12D2G (olfactory receptor family 12 subfamily D member 2G)
- OR1K1 (olfactory receptor family 1 subfamily K member 1)
- OR4E1 (olfactory receptor family 4 subfamily E member 1)
- OR6K4 (olfactory receptor family 6 subfamily K member 4)
- OR6K5 (olfactory receptor family 6 subfamily K member 5)
- OR6K6 (olfactory receptor family 6 subfamily K member 6)
- OR6N2 (olfactory receptor family 6 subfamily N member 2)
- P07435

Further genes annotated to more specific terms (9):
- BOSTAUV1R414 (vomeronasal 1 receptor bosTauV1R414)
- F1N7L2
- A0A3Q1MD42
- A0A3Q1LY11
- A0A3Q1NEE9
- F1N263
- LOC112442216 (vomeronasal type-1 receptor 4-like)
- BOSTAUV1R416 (vomeronasal 1 receptor bosTauV1R416)
- F1MT34

Identifier: GO:0005549
Parent terms: is a binding
Child terms with annotated genes: pheromone binding (9)
